Gene set: cytidylyltransferase activity
Species: Homo sapiens
Database: Harmonizome dataset GO Molecular Function Annotations 2025
Description: Catalysis of the transfer of a cytidylyl group to an acceptor. (Gene Ontology, GO_0070567)
Link: http://amigo.geneontology.org/amigo/term/GO:0070567
Set type: molecular function
Association: gene-molecular function associations from curated gene annotations
Measurement: association by literature curation

Genes (9):
CHEK2, PCYT1B, TRNT1, CMAS, PCYT2, CRPPA, TAMM41, PCYT1A, CDS2
